Organism: Mus musculus
Source: Enrichr library SILAC Phosphoproteomics
Set type: proteins whose phosphorylation changes after a perturbation
Resource: http://amp.pharm.mssm.edu/lib/keacommandline.jsp

Genes (100):
Aak1 Abcf1 Abl2 Acly Als2 Apobec1 Arfgef1 Arhgap10 Atxn2l Azi2 Bmp2k Btk Camk2g Ccnt1 Ccnt2 CDC2 Cdk13 Cdk16 Cdk17 Cdk18 Cdk5 Cetn2 Cldn11 Cog3 Dennd1a
Edc4 Ell2 Eps15l1 Fer Fes Fgr Gak Gbf1 Gemin4 Gemin7 Gsk3a Gys1 Ikbke KIAA0528 Larp1 Lpxn Lrrk2 Map2k5 Map3k1 Map3k2 Map3k20 Map3k3 Map4k1 Mark2 Mark3
Mavs Melk Mid1ip1 Mief1 Mon2 Mov10 Nek1 Nek9 Tec Nup93 Pak4 Pdxdc1 Peg12 Phkb Pik3c2a Pip5k1b Pkn1 Pml Prkaca Prkag2 Prkce Prkch Prkd2 Prkd3 Ptk2b
Rab6a Rassf2 Ripk2 RP23-81D2.2-003 Rps6ka1 Rps6ka4 Rps6ka5 Rptor Sack1g Sik2 Slc16a1 Snapin Srp72 Ssr3 Tank Tbk1 Tmem115 Tnip2 Tns3 Tram1 Trrap Ttk Txlna Vps50 Xpo4

Gene set: up HS 30min LPS vs ctrl RAW264.7 macrophage (Mouse) [20222745]
Study: PMID:20222745
